Organism: Homo sapiens
Source: Harmonizome
Gene-disease associations sourced from curated repositories, GWAS catalogues, animal models and the scientific literature

## Abnormality Of The Leydig Cells
Genes: CYP11A1, LHB, PSMB8, SMS

## Noninfectious Colitis
Genes: ACAD8

## Follicular Bronchiolitis
Genes: IL2RA, ISG20

## Ischemic Maculopathy
Genes: VEGFA

## Ocular Hypertension, Bilateral
Genes: SH3PXD2B

## Locally Advanced Cervical Carcinoma
Genes: SMUG1, TP53, XRCC1

## Cerebral Artery Stenosis
Genes: CST3, PIGA, PLA2G7

## Steel Syndrome
Genes: COL27A1

## Iga Nephropathy, Susceptibility To, 3
Genes: SPRY2

## Primary Angiitis Of The Central Nervous System
Genes: APP, NEFL

## Autoimmune Adrenal Insufficiency
Genes: CIITA, HLA-DOA

## Cervical Keratinizing Squamous Cell Carcinoma
Genes: FGFR2

## Radiculopathy, Cervical
Genes: ACR, STAT3

## Cervical Spondylosis With Myelopathy
Genes: APOE, HIF1A, MMP9

## Acute Mesenteric Arterial Embolus
Genes: F2, F5

## Abnormality Of The Cerebral Ventricles
Abnormality of the cerebral ventricles. (Human Phenotype Ontology, HP_0002118)
Genes: DYRK1A, ROGDI, UBA5

## Scid Due To Ada Deficiency, Early-Onset
Genes: ADA, PKIG

## Other Epidermolysis Bullosa
Genes: ITGB4, LAMA3, LAMB3, LAMC2

## Inferior Wall Myocardial Infarction
Genes: SOD2, SULT1E1

## Facial Hemiatrophy
OMIM mapping confirmed by DO. [SN]. (Human Disease Ontology, DOID_1757)
Genes: CD38, EBNA1BP2, OXTR, STX1A

## Iminoglycinuria, Digenic
Genes: SLC6A19

## Metastases To Abdominal Cavity
Genes: PTEN

## Non-Dipping
Genes: ACE, APOE, COL18A1, GDF15, RGS2

## Intraductal Papillary-Mucinous Adenoma
Genes: GAPDH, JAG1, LMO4, MUC1, NOTCH2

## Warm Autoimmune Hemolytic Anemia
Genes: SIRPA, SLC6A3, TNFSF13B

## Fatty Acid Oxidation Disorder
Genes: ACADM

## Nasal Cavity Carcinoma
A nasal cavity cancer that_has_material_basis_in epithelial cells. (Human Disease Ontology, DOID_4931)
Genes: SMUG1

## Autosomal Dominant Hereditary Pancreatitis
Genes: CFTR, CPA1, CTRC, PRSS1, PRSS2, SPINK1

## Sudden Unexpected Nocturnal Death Syndrome
Genes: SCN5A

## Facial Dermatoses
Genes: C9


Collection: DisGeNET Gene-Disease Associations
